Gene set: Microglial Cell Brain Mouse
Species: Mus musculus
Database: Enrichr library CellMarker 2024
Set type: marker genes of a cell type
Resource: http://bio-bigdata.hrbmu.edu.cn/CellMarker/

Genes (658):
Abca1, Abca9, Abcc3, Abcd1, Abhd12, Abhd14b, Abi3, Acox3, Acsl5, Ada, Adap2, Adgrb1, Adgre1, Adsl, Adss1, Aga, Aif1, Aim2, Akap10, Aldh16a1, Aldh3b1, Alkbh3, Alox5, Amdhd2, Amh,
Ang, Ank1, Ankrd44, Ano6, Anxa1, Anxa11, Anxa3, Anxa4, Anxa5, Ap1g2, Ap3b1, Ap5b1, Ap5z1, Apaf1, Apbb1ip, Apobr, Apoe, Arap3, Arf4, Arfgef2, Arg1, Arglu1, Arhgap17, Arhgap25, Arhgap27,
Arhgap30, Arhgap4, Arhgap45, Arhgdib, Arhgef6, Arid3a, Arid4a, Arpc1b, Arpc5, Arpp21, Arrb1, Arrb2, Arsg, Art4, As3mt, Asph, Atp13a2, Atp2a3, Atp5f1c, Atp7a, Axl, B2m, B4galnt1, Baz1a, Bcat2,
Bcl10, Bid, Bin1, Bin2, Bloc1s5, Blvra, Blvrb, Bmp2k, Btaf1, Btk, C1qa, C1qb, C1qc, C4b, Cacul1, Camp, Capg, Capn1, Capza1, Card9, Casp1, Casp6, Casp8, Cast, Cbln1,
Cbln2, Cbln4, Ccdc186, Ccdc50, Ccdc88b, Ccdc93, Ccr1, Ccr5, Cd14, Cd180, Cd2ap, Cd37, Cd53, Cd63, Cd68, Cd9, Cd99l2, Cel, Cep250, Cert1, Chek2, Chmp1b, Clcn5, Clec10a, Clec7a,
Clic1, Cln5, Clta, Cmtm3, Cndp2, Cnn2, Col4a1, Col4a2, Colgalt1, Commd5, Coro1a, Coro2a, Cotl1, Cpq, Creg1, Crip1, Cryba4, Crybb1, Cryl1, Csf1r, Cst7, Cstb, Ctbs, Ctsa, Ctsb,
Ctsc, Ctsd, Ctsf, Ctsh, Ctsl, Ctss, Ctsz, Cx3cr1, Cxcr1, Cyb5r1, Cyba, Cybb, Cyfip1, Cyrib, Cyth4, Dab2, Daglb, Dcxr, Ddx31, Dennd4b, Dera, Dgkz, Dhdh, Diaph2, Dkk2,
Dmxl1, Dnajc1, Dnajc13, Dnase2a, Dnm2, Dnttip1, Dock2, Dock8, Dpp7, Dtx3l, Ecscr, Efr3a, Ehbp1l1, Ehd4, Elmo1, Eml3, Engase, Eno3, Enpp4, Entpd1, Epdr1, Epx, Erap1, Esyt1, Evl,
F11r, F13a1, Fabp5, Fam76b, Fcer1g, FCGR1A, Fcgr2b, Fcgr4, Fcgrt, Fermt3, Fes, Fhl3, Fhod1, Flcn, Flii, Fmnl1, Fmnl3, Fuca1, Fyb1, Fyn, Galk2, Galm, Galns, Ganc, Gbp4,
Gbp7, Gdpgp1, Ggh, Galt, Git2, Gla, Glb1l, Gls, Gmfg, Gmip, Gmpr, Gnpda1, Gns, Golm1, Gpnmb, Gpr34, Gpsm3, Gpx1, Grn, Gsdmd, Gusb, H6pd, Hck, Hcls1, Heatr5a,
Hexa, Hexb, Hfe, Hgsnat, Hk3, Hltf, Hmga1, Hmox1, Hpgd, Hpgds, Hprt1, Hs1bp3, Htatip2, Hvcn1, Ids, Idua, Ifi30, Ifi35, Ifitm3, Igf2bp1, Igf2bp3, Ikzf1, Il16, Il1b, Il6ra,
Inpp4b, Inpp5d, Ints6l, Irag2, Irak4, Irf5, Irf8, Irgm1, Isg15, Isyna1, Itga6, Itgam, Itgax, Itgb2, Itgb3, Itgb5, Itpr3, Itsn2, Jak3, Jam2, Kcnab1, Kcnd1, Kctd12, Khk, Kif15,
Mpp1, KLK2, Krt33a, Lacc1, Lactb2, Lair1, Lamp2, Laptm5, Lcn2, Lcp2, Lgals1, Lgals3, Lgals3bp, Lgals8, Lgals9, Lgmn, Limd2, Lpcat2, Lpcat3, Lpxn, Lrch1, Lrmda, Lrp8, Lrrfip1, Lsm5,
Lsp1, Ltc4s, Ltf, Ly86, Lyn, Mafb, Man1c1, Man2a1, Man2b1, Man2b2, Manba, Mapk14, Mapkapk2, Mbnl1, Mcoln3, Mef2c, Mertk, Mgmt, Mki67, Mknk1, Mob1a, Mgat1, Mgat2, Morc3, Mov10,
Mpeg1, Mpo, Mrap, Mrc1, Mrc2, Mroh1, Msn, Mthfr, Mtmr6, Mtr, Mvp, Myh9, Myo1e, Myo1c, Myo1f, Myo1g, Myof, Naaa, Naga, Nagk, Naglu, Ncf1, Ncf2, Ncf4, Nckap1l, Necap2,
Nek6, Nek7, Neu1, Nfatc1, Nfatc2, Nfkb1, Nfkb2, Nfkbiz, Nfxl1, Nhlrc3, Niban1, Nme4, Npc2, Npl, Nt5dc1, Nt5e, Oard1, Olfml3, Ophn1, Osbpl11, Osbpl9, Otulinl, P2rx4, P2rx7, P2ry12,
P2ry13, P2ry14, Pacsin2, Pald1, Paox, Parp14, Parp3, Parp9, Parvg, Pctp, Pde3b, Pepd, Pfkfb3, Pfn1, Pggt1b, Phka2, Phyhd1, Pik3ap1, Pik3c2a, Pik3cd, Pik3cg, Pik3r6, Pip4k2a, Pkn1, Pla2g15,
Pla2g4a, Plcg2, Plcl2, Pld3, Pld4, Plek, Plekho2, Plin2, Plod1, Plod3, Plscr3, Plxdc2, Plxna4, Pmm2, Pnp, Pnpla7, Pnpo, Pon3, Ppt1, Ppt2, Prcp, Prkcd, Pros1, Prps1l1, Prps2,
Prss8, Psmb10, Psmb8, Psmb9, Psme2, Ptbp3, Ptgds, Ptgr1, Ptgs1, Ptk2b, Ptpn18, Ptpn6, Ptprc, Ptprj, Ptprm, Pts, Pus10, Pycard, Pygl, Pyroxd2, R3hdm1, Rab11fip5, Rab27a, Rab32, Rab35,
Rab3d, Rab3il1, Rab43, Rab8b, Rabep2, Rac2, Rap1b, Rap2c, Rasa4, Rasal3, Rasgrp3, Rbm34, Rbm47, Rcsd1, Rel, Renbp, Rftn1, Rgs10, Rgs19, Rhog, Rigi, Rin2, Ripk1, Ripk3, Rnasel,
Rnf213, Rnpep, Rpl37, Rps6ka1, Rps6ka4, Rraga, Rreb1, Rufy1, Runx1, S100a11, S100a8, S100a9, Sall1, Samhd1, Sash3, Scamp2, Scly, Scpep1, Sdk1, Selplg, Sema4g, Serinc3, Serpinb8, Serpine2, Sfxn2,
Sgce, Sgpl1, Sgsh, Sh3bp1, Sh3kbp1, Shc1, Siae, Sipa1, Sirpa, Skap2, Slc12a2, Slc12a7, Slc15a4, Slc25a16, Slc25a24, Slc25a45, Slc29a3, Slc2a5, Slc30a5, Slc35a3, Nat2, Slc46a1, Slc75a1, Slc7a8, Slc9a9,
Slco2b1, Slco4a1, Slmap, Slurp1, Smarcd2, Smo, Snx17, Snx2, Snx29, Snx5, Snx8, Snx9, Sord, Sparc, Spcs3, Spg11, Spg21, Spi1, Sqor, Srsf6, St3gal6, Stab1, Stard3, Stat1, Stat2,
Stat5b, Stat6, Sting1, Stk10, Stk11ip, Rp2, Stk3, Stxbp2, Stxbp5, Sult1a1, Sumo3, Syk, Taok3, Tap1, Tap2, Tapbp, Tbc1d13, Tbc1d22a, Tbxas1, Tcirg1, Tfe3, Tgfbr1, Tgfbr2, Tgfbrap1, Tgm2,
Themis2, Tifa, Tk1, Tln1, Tlr2, Tlr3, Tlr7, Tlr9, Tmem119, Tmem63a, Tmsb4x, Tnf, Tnfaip8l2, Tor3a, Tor4a, Lcp1, Tpd52, Tpm3, Tpp1, Tpst2, Tradd, Traf3ip3, Trem2, Trex1, Trim14,
Trim21, Trim65, Trmt2a, Trpv2, Tspan14, Ttc39b, Tubb6, Twf2, Tyrobp, Uap1l1, Uba7, Unc93b1, Usp25, Vamp8, Vasp, Vav1, Vps13c, Vps26a, Vrk2, Vsir, Vwa5a, Was, Wasf2, Wdfy2, Wdfy4,
Wdr55, Wwp2, Zbtb8os, Zc3h6, Zc3hav1, Zfhx3, Zfyve26
